# Spondyloepimetaphyseal dysplasia with joint laxity, Beighton type

Organism: Homo sapiens
Source: Orphanet rare diseases and associated genes

A rare primary bone dysplasia with multiple joint dislocations characterized by stunted stature, articular hypermobility and spinal malalignment resulting in severe progressive kyphosis. Joint dislocations include bilateral dislocation of the radial heads with elbow contractures, feet (bilateral talipes equinovarus) and congenital dislocations of the hip and genu valgus. Joint laxity is particularly observed in fingers. Spinal changes include moderate platyspondyly with anterior projection of the vertebral bodies. Facial features of oval face with a flattened nasal bridge, button nose, long upper lip, prominent eyes and blue sclera are characteristic but variable. Patients may also present mild skin extensibility, spatulate terminal phalanges, lip and palate clefts, micrognathia and structural cardiac malformations.

Associated genes (1):
- B3GALT6 (beta-1,3-galactosyltransferase 6): disease-causing germline mutation(s), PMID:36779427

Identifier: ORPHA:642099
Parent terms: is a Spondyloepiphyseal dysplasia and spondyloepimetaphyseal dysplasia; is a Primary bone dysplasia with multiple joint dislocations
